# GOBP_PROTEIN_CATABOLIC_PROCESS_AT_POSTSYNAPSE

Organism: Mus musculus
Source: MSigDB 2026.2.Mm, GO biological process

protein catabolic process at postsynapse

Members (5):
- Capn2 (calpain 2)
- Capn1 (calpain 1)
- Adam10 (a disintegrin and metallopeptidase domain 10)
- Psen1 (presenilin 1)
- Psen2 (presenilin 2)

Exact source: GO:0140249
